ISG15-protein conjugation
Gallus gallus, Gene Ontology annotations

The covalent addition to a protein of ISG15, a ubiquitin-like protein.

Identifier: GO:0032020
Parent terms: is a protein modification by small protein conjugation
Aspect: biological process
Evidence codes: IBA biological aspect of ancestor; IEA electronic annotation

Genes annotated directly (2):
- A0A8V0X6A1: involved in, IEA
- UBE2E1 (ubiquitin conjugating enzyme E2 E1): involved in, IBA; IEA
